dauer formation variant WBPhenotype:0000637
Caenorhabditis elegans, WormEnrichr library Phenotypes WormBase 2018

Set type: genes associated with a phenotype

Genes (75):
ain-1, ain-2, akt-1, akt-2, cat-6, cep-1, che-10, che-11, che-12, che-13, che-14, che-2, che-3, cmk-1, daf-10, daf-11, daf-12, daf-15, daf-16, daf-18, daf-19, daf-2, daf-22, daf-28, daf-29,
daf-3, daf-30, daf-31, daf-32, daf-33, daf-34, daf-35, daf-5, daf-6, daf-7, daf-9, dyf-2, dyf-7, egl-8, ftt-2, gpa-2, gpa-3, hmr-1, ins-18, let-363, lim-4, mec-1, mec-8, mfb-1, nhr-85,
npr-14, nsy-1, oga-1, ogt-1, osm-1, osm-3, osm-6, par-5, pdhk-2, pdp-1, pkc-1, R13H8.3, R13H8.5, sgk-1, sod-2, sod-3, srz-80, tax-2, tba-5, tomm-40, tph-1, unc-3, unc-31, vab-3, ZK1290.18
